# auxotrophy (aromatic amino acid)

Organism: Saccharomyces cerevisiae S288C
Source: Saccharomyces Genome Database phenotype annotations

Genes whose perturbation gives this phenotype (2):
- ARO1 (pentafunctional protein ARO1p): unspecified, classical genetics PMID:361708
- ARO2 (bifunctional chorismate synthase/riboflavin reductase): unspecified, classical genetics PMID:361708

Parent terms: is a auxotrophy
